microRNA: gga-miR-7461-3p
Species: Gallus gallus
Database: miRDB v6.0
Method: targets predicted by MirTarget, scored from 50 to 100; a score above 80 is most likely real

Predicted targets, score 80 to 90 (38):
- BBX (BBX, HMG-box containing)
- BRWD3 (bromodomain and WD repeat domain containing 3)
- CCNK (cyclin K)
- CCSAP (centriole, cilia and spindle associated protein)
- CD7 (CD7 molecule)
- CEP85L (centrosomal protein 85 like)
- CNIH1 (cornichon family AMPA receptor auxiliary protein 1)
- COL5A1 (collagen type V alpha 1 chain)
- EDEM3 (ER degradation enhancing alpha-mannosidase like protein 3)
- EXOC5 (exocyst complex component 5)
- FGF13 (fibroblast growth factor 13)
- GRIN2A (glutamate ionotropic receptor NMDA type subunit 2A)
- GUF1 (GUF1 homolog, GTPase)
- HAPLN1 (hyaluronan and proteoglycan link protein 1)
- KDM7A (lysine demethylase 7A)
- KERA (keratocan)
- LANCL3 (LanC like 3)
- LMX1B (LIM homeobox transcription factor 1 beta)
- LOC420419 (mitogen-activated protein kinase kinase kinase 3-like)
- LYPD6 (LY6/PLAUR domain containing 6)
- MRPS33 (mitochondrial ribosomal protein S33)
- PAXIP1 (PAX interacting protein 1)
- PCSK5 (proprotein convertase subtilisin/kexin type 5)
- PDE7A (phosphodiesterase 7A)
- PKDREJ (polycystic kidney disease (polycystin) and REJ homolog (sperm receptor for egg jelly homolog, sea urchin))
- PLA2G4EL6 (phospholipase A2 group IVE)
- PPP2R5C (protein phosphatase 2 regulatory subunit B'gamma)
- RALBP1 (ralA binding protein 1)
- RHBDL3 (rhomboid like 3)
- RIMS2 (regulating synaptic membrane exocytosis 2)
- ROCK2 (Rho associated coiled-coil containing protein kinase 2)
- SLC4A10 (solute carrier family 4 member 10)
- SNX16 (sorting nexin 16)
- STOX2 (storkhead box 2)
- SV2B (synaptic vesicle glycoprotein 2B)
- UBOX5 (U-box domain containing 5)
- UBXN7 (UBX domain protein 7)
- YTHDF1 (YTH N6-methyladenosine RNA binding protein 1)

Predicted targets, score 90 to 100 (25):
- KLF5 (Kruppel like factor 5)
- DTNA (dystrobrevin alpha)
- RARB (retinoic acid receptor beta)
- C2CD2 (C2 calcium dependent domain containing 2)
- SEC14L1 (SEC14 like lipid binding 1)
- SS18 (SS18, nBAF chromatin remodeling complex subunit)
- CHD1 (chromodomain helicase DNA binding protein 1Z)
- SLC30A4 (solute carrier family 30 member 4)
- KHDRBS3 (KH RNA binding domain containing, signal transduction associated 3)
- APOH (apolipoprotein H)
- DNAJC16 (DnaJ heat shock protein family (Hsp40) member C16)
- CPLX1 (complexin 1)
- C6orf120 (C6orf120 homolog)
- BACH1 (BTB domain and CNC homolog 1)
- MYRIP (myosin VIIA and Rab interacting protein)
- MAPK14 (mitogen-activated protein kinase 14)
- TOLLIP (toll interacting protein)
- YWHAG (tyrosine 3-monooxygenase/tryptophan 5-monooxygenase activation protein gamma)
- CDYL2 (chromodomain Y-like 2)
- SYT1 (synaptotagmin 1)
- STAG1 (stromal antigen 1)
- ELOVL6 (ELOVL fatty acid elongase 6)
- ST3GAL1 (ST3 beta-galactoside alpha-2,3-sialyltransferase 1)
- ADGRL2 (adhesion G protein-coupled receptor L2)
- ATP2B4 (ATPase plasma membrane Ca2+ transporting 4)

Transcript models since retired from RefSeq, score 80 or more (26):
- XM_004938345
- XM_004941065
- XM_004944269
- XM_015276553
- XM_015276555
- XM_015276556
- XM_015280597
- XM_015281098
- XM_015281101
- XM_015281102
- XM_015281313
- XM_015282493
- XM_015282623
- XM_015283699
- XM_015289870
- XM_015289871
- XM_015290427
- XM_015290428
- XM_015290433
- XM_015292625
- XM_015292626
- XM_015296384
- XM_015296385
- XM_015296386
- XM_015301032
- XM_415687
